FAM90A26 (Homo sapiens): relations recorded in curated interaction databases

FAM90A26 interacts with FAM90A1 (IntAct/BioGRID) [PMID 26186194, 28514442, 33961781].